# RNA polymerase II complex binding

Organism: Gallus gallus
Source: Gene Ontology annotations
Aspect: molecular function
Evidence codes: IBA biological aspect of ancestor; IEA electronic annotation; ISS sequence or structural similarity

Binding to an RNA polymerase II core enzyme, a multisubunit eukaryotic nuclear RNA polymerase typically composed of twelve subunits.

Genes annotated directly (6):
- ELP2 (elongator acetyltransferase complex subunit 2): contributes to, IEA
- ZNF326 (zinc finger protein 326): enables, ISS; IEA
- UVSSA (UV stimulated scaffold protein A): enables, IBA; ISS
- PCF11 (PCF11 cleavage and polyadenylation factor subunit): enables, IEA; IBA
- SMYD2 (SET and MYND domain containing 2): enables, IEA; ISS
- CDC73 (cell division cycle 73): enables, IBA; IEA; ISS

Genes annotated directly: enables, IEA (10):
- A0A8V0ZKV7
- AGO1 (argonaute 1, RISC catalytic component)
- AGO2 (argonaute 2, RISC catalytic component)
- GPN1 (GPN-loop GTPase 1)
- HNRNPU (heterogeneous nuclear ribonucleoprotein U)
- RECQL5 (RecQ like helicase 5)
- RTRAF (RNA transcription, translation and transport factor)
- SMYD3 (SET and MYND domain containing 3)
- URI1 (URI1 prefoldin like chaperone)
- WDR43 (WD repeat domain 43)

Genes annotated directly: enables, IBA; IEA (4):
ELOF1 PAF1 RPRD1B WAC

Genes annotated directly: enables, IBA (4):
RPRD1A, RPRD2, SUPT4H1, CTR9

Further genes annotated to more specific terms (15):
- A0A8V0YCN1
- AHR1A (aryl hydrocarbon receptor 1 alpha)
- AR (androgen receptor)
- CTDP1 (CTD phosphatase subunit 1)
- ERCC4 (ERCC excision repair 4, endonuclease catalytic subunit)
- ESR1 (estrogen receptor 1)
- LEO1 (LEO1 homolog, Paf1/RNA polymerase II complex component)
- NOP58 (NOP58 ribonucleoprotein)
- PCIF1 (PDX1 C-terminal inhibiting factor 1)
- RTF1 (RTF1 homolog, Paf1/RNA polymerase II complex component)
- SCAF4 (SR-related CTD associated factor 4)
- SCAF8 (SR-related CTD associated factor 8)
- TAF7 (TATA-box binding protein associated factor 7)
- TBP (TATA-box binding protein)
- ZNHIT6 (zinc finger HIT-type containing 6)

Identifier: GO:0000993
Synonyms: RNA polymerase II core binding; RNAP II core binding
Parent terms: is a RNA polymerase core enzyme binding
Child terms with annotated genes: RNA polymerase II general transcription initiation factor binding (11); RNA polymerase II C-terminal domain binding (9)
